PD235466
Homo sapiens, Probes & Drugs

Targets (5):
- BMX (BMX non-receptor tyrosine kinase): biochemical pActivity 8.89
- BTK (Bruton tyrosine kinase): covalent; biochemical pActivity 8.37; cellular pActivity 8.37
- EGFR (epidermal growth factor receptor): biochemical pActivity 5.58
- TEC (tec protein tyrosine kinase): biochemical pActivity 8.44
- TXK (TXK tyrosine kinase): biochemical pActivity 7.47
